# cysteine-type endopeptidase inhibitor activity

Organism: Xenopus laevis
Source: Gene Ontology annotations
Aspect: molecular function
Evidence codes: IDA direct assay; IEA electronic annotation

Binds to and stops, prevents or reduces the activity of a cysteine-type endopeptidase.

Genes annotated directly (1):
- birc7.S (baculoviral IAP repeat containing 7 S homeolog): enables, IDA PMID:17008917

Genes annotated directly: enables, IEA (10):
cst3.L, cst3.S, cst7.L, cst7.S, ctsf.L, fetub.L, fetub.S, hrg.L, kng1.L, kng1.S

Identifier: GO:0004869
Parent terms: is a endopeptidase inhibitor activity
